Thrombotic stroke
Homo sapiens, DisGeNET, all sources

UMLS: C0242129
Class: Disease or Syndrome

Score below 0.1, mostly text-mined (11):
MTHFR, ALOX5AP, AGT, ANXA2, CX3CR1, KLKB1, NOTCH3, REN, NLRP3, MIR20A, C20orf181
